# spliceosomal complex assembly

Organism: Mus musculus
Source: miEAA, miRPathDB GO Biological process mature

microRNAs (5):
- mmu-miR-128-3p
- mmu-miR-100-3p
- mmu-miR-203-3p
- mmu-miR-7085-3p
- mmu-miR-186-5p
